Organism: Homo sapiens
Source: Enrichr library TISSUES Curated 2025 (part 3 of 6)
Set type: genes or proteins expressed in a tissue or cell type
Resource: https://tissues.jensenlab.org/Search

Genes, continued:
DAND5, LGALS8, GLP1R, SELENOF, ASIC2, BRD4, PARPBP, NCS1, CHGB, SPG11, YIPF1, PAFAH1B2, MYL6B, SPCS2, PRSS16, ATP10B, NKD2, TPRG1, HDAC3, NELL1, FADS6, DDX59, SMAD4, FAM170A, COBLL1,
MICOS10, CRBN, RFPL4B, NACAD, MICAL2, DPEP1, SYP, HEY1, KCNK12, BPIFA2, TFG, BATF3, UBQLN1, ANGPT1, GABRA4, USP6NL, RASSF4, PPP1R14D, SPDYE2, SCFD1, PRSS58, TRIP6, CFAP43, TRAPPC5, ZNF7,
STOML2, ZWINT, DTYMK, MAGEA9B, STEAP1, IGF1, ZNF385C, SLC16A5, CCT4, JAML, ZIC3, IFT46, PI15, CKAP5, ERGIC1, RTN4R, HOXA10, PGAP3, GPR162, SLITRK3, KYNU, SOX10, SUPT7L, PIAS3, POMT2,
GULP1, SFRP2, ESM1, VSTM2L, ITM2C, KCNJ3, FGF7, RAB32, CTSO, PTH2R, IL17REL, HERPUD1, HAL, HSPBAP1, DNAJB12, DCUN1D2, RIPOR2, ITSN1, MRC1, PARP2, GPR132, FANK1, OR2H2, B3GNT6, CEP63,
MICALL1, CCL24, RPL39, DHTKD1, PPDPFL, CXCR5, CYP11B2, KCTD5, GOLGA3, MAMLD1, GUCY2C, PDF, MEX3C, ASZ1, B4GALT1, MSL1, UCHL3, TONSL, AIFM1, FCER2, FGA, NDC80, TMOD3, CLIC6, ZRANB3,
SDR16C5, LMBRD2, EIF3G, MED15, MPZ, CORT, NUDT22, INMT, ID4, SEC23B, MFSD2B, RFC4, STXBP4, SIAE, RIMS2, BUB1, AGAP3, CNTNAP3, PYROXD1, PLVAP, DCTN1, RNF168, SLC7A7, FOXG1, TPCN1,
ELMOD2, LHFPL5, SLC22A17, RAVER2, S100A4, RIC1, PIDD1, LRIT1, CORO1A, PPM1E, ITGA2B, COA4, CRYZL1, ATXN2L, NKG7, ASPH, ATP13A4, DEPDC1, SLC5A2, ATXN3, GRIK4, SCARF1, USP19, SERGEF, GBP2,
UBE2Q2, PPARD, PRKCA, LIN37, KLK14, SPAM1, GRM5, SLC6A17, THAP9, CD22, TMEM139, PPM1N, MIMS2, CLIP3, FOXB1, TUBB, VAV2, TRDN, PCDH10, RNF113B, HOXC10, JUND, CD163, YDJC, ATP5PF,
ATAD2B, KIF13A, PIP5K1B, MSR1, TAB2, CALM1, FAM110A, GSR, IFIT5, NUP58, FBXL15, STX11, FOLH1, SERF1A, AGBL2, NXT1, LOC102724428, BBS4, ALG12, TRIM36, DNAJC15, ZNF704, CCL3, PIK3C2B, NKAP,
RNF216, NRP2, KRT78, POMGNT2, ZNF510, NTN5, IRF2BP1, PCF11, MYL4, RBBP4, SMYD1, CTLA4, CDKN2C, SNX8, CYP2A6, MCC, PHLDB1, GBGT1, LZTS1, CDKL3, RPS10, ZNF134, NAP1L1, CDCA2, HNRNPR,
TNFRSF9, ITGB6, ATP6V1B2, EIF4A3, RYR2, FDPS, FXN, ZNF235, ASS1, SEC22B, MDP1, GBP5, KRTAP19-8, RAB40A, CHRM3, EIF4G1, NAA20, UAP1, S100A6, SETD7, TENM2, ASRGL1, PARK7, PLAAT5, TXNDC2,
UBE2U, SOX5, EVA1B, SEC61A1, LCA5, DNAJB6, STAMBP, UBE2J1, ATP6V0B, PEX11A, LRRC57, SH3RF1, SLC25A47, SBNO1, RMI2, FRMPD3, RCN3, IDNK, SLC28A1, PLIN4, ZNF621, NACC1, GRIK5, SERPINE1, DCHS2,
STAU1, CRYBA2, OTUB1, TMEM97, RANGAP1, COQ2, FSTL5, CEACAM8, INPP5E, CAPN6, CSMD2, RFX5, C4BPA, CYTL1, PMPCA, TMEM134, CCNY, SOCS2, BBS9, PPM1F, SLC13A3, HNMT, STRIP2, MSN, SLC39A1,
CD151, LRRC25, ARMC5, MYH9, DCP1B, TSPYL4, MTMR7, RTBDN, CRYGN, IP6K1, SND1, WDR70, CAMKMT, EDDM3B, SMARCA4, LRRC58, THEM5, UQCRC1, TAF1L, NPFF, IFNA5, TUBGCP5, CNTNAP5, PCOLCE2, MARS1,
DPF1, S100P, ZNF92, COMMD2, GSN, GTF2H5, KPNA1, TSBP1, ADA2, HEBP2, PPP6C, IL27, NUP210, CTDSP1, APOA2, MEF2C, CBX3, GINS1, SLC66A2, DEFB1, SPOUT1, KCNK1, CCNYL1, ZNF24, SNAP91,
ADGRF3, CLEC4G, PLA2R1, KRTAP21-3, APRT, MALL, IFNGR2, PIK3R3, CSRP2, SP4, SURF6, VAV1, HEY2, CALCR, COMP, BPIFB1, FBXW5, CPM, RASSF6, RPS19, SYTL1, SLC6A20, SLC37A4, AP3S1, MTFMT,
FBXL17, FANCI, SLC46A2, CIRSR, DHRS4L2, KIF5A, SLC38A4, FOXF2, VSIG1, SEC61G, SNX12, DNAJC10, ILF2, MSANTD3-TMEFF1, HEMK1, OR52E8, SEC16B, ADAMTS20, ZFAND6, ADPRHL1, HPCAL1, PRH2, AATF, PISD, KRTAP20-4,
DEFB129, CD84, TSPAN10, TNS1, STARD4, CYB5D1, SACK1F, PCDHGB5, RNF34, ITPRID2, ARHGEF10, CHMP1B, RPS15, NCAPH2, TSACC, DNMT3A, UPK1B, H2BC13, PPP2R5C, GAL3ST1, SLC17A5, OR12D3, FABP4, VPS18, TMEM252,
ATG101, ADAP1, SLX4, UAP1L1, QRICH2, ADAMTSL1, ADAM21, FBXL6, CYP2C18, HAS3, STT3A, ACADSB, SUSD4, NCAPD2, EFNA5, DHODH, SOD1, WDR4, TNFRSF13B, NEMP1, ZFP69, CASD1, ARHGEF7, ZNF548, NT5DC2,
ITLN1, TBC1D21, DCANP1, DTWD2, TRAF7, CARMIL3, TRHR, B4GALNT2, STRADB, TMPRSS5, COMTD1, CRISPLD1, RNF139, PTDSS1, SANBR, KRTAP4-6, OR2G3, ZCCHC3, RBM43, LRRFIP1, UCP2, SPART, ARPC5L, CCDC88C, TUBA8,
KDM8, JPH3, L3MBTL1, CX3CL1, IL17RD, TPD52L3, NR1I3, P4HA3, SNED1, SH3BP1, SPATA1, OSBP2, UCKL1, ACTRT3, CLDN22, ASCL4, UBE2T, SLC1A4, AP1S3, AKAP8, DCLRE1B, PHTF1, PON3, ARHGEF16, TMEM198,
MASTL, IBA57, JMY, HSD17B12, METTL13, TICAM1, ZNF253, STPG3, TMEM31, ASNS, CDR2L, PCSK2, FAAH2, PTP4A3, CASR, TRA2A, MAGEB6, APOBR, ARL4C, SNAP29, ROGDI, ZNF33B, STARD3NL, SHROOM2, SLC9B1,
YPEL4, FRMD8, PPOX, PARS2, RTP1, PMEL, POU3F3, PLD3, TGDS, HOXB3, RBKS, ATXN10, RGS11, BEX4, PCDHGA2, EGLN1, PDE9A, FAM170B, FEZF2, ZNF705A, WDR55, HECTD4, KREMEN1, CD3E, MYF6,
TIAM1, HYLS1, ZNF697, MYC, OR5P3, TCP10L, DLC1, GPR63, DQX1, SERPINA6, RPL29, HBS1L, RHOF, MTARC1, ZMIZ1, MUC5AC, SERPINA2, PAPSS2, PRKAR1B, AAMP, CASS4, MIGA2, COLEC11, PAPOLG, TBXT,
TRIM16, TMEM239, ASGR1, SF3B5, DIO3, PRAM1, HMGCLL1, GNS, CPNE4, CIMAP3, TTC39B, KLK5, RASAL3, KLHL11, KRT4, CCNI, CARNMT1, DOCK10, CCDC93, GPR31, GLYR1, GRIA2, GALNTL5, SAPCD2, ADAM7,
PRR27, TBCCD1, MIER2, RPS5, DENND1A, WDR54, EIF4G2, EIF4B, NFKBIB, PHF5A, CKB, PLEKHF1, UCN2, IPO5, PICALM, KCNA5, TMEM222, ECM2, JRK, SENP3, ZNF114, CALM2, ARL6IP6, SLC25A46, HLA-G,
UNC45A, RAB3GAP1, PLP2, SERPINI2, GATA5, SPINK2, OR2A7, NFKBIL1, CDH22, SP6, KLHL12, SPA17, MON1B, ROBO4, MRPL52, OXSM, LAMA2, LSP1, SCGB3A2, TMPRSS15, DMAP1, MPP3, ZNF211, SVIP, GCDH,
KRABD4, CMTM3, OSTC, PDE6D, KCNQ3, TMSB15B, NEK5, CDCA7L, SLC25A10, PKIA, LLGL2, TM7SF3, CNTNAP2, RP1L1, TYSND1, SLC1A1, SRCIN1, TRAPPC10, PLA2G4B, EDC3, ZFHX2, RBM41, PPID, MS4A7, TRH,
LARS2, FBLN5, NOL10, TMEM147, NDUFA12, PCSK9, CSRP3, SFTA2, LHFPL2, GZMH, DYNLRB1, LPA, SCARA5, DCAF10, SCNN1D, SMYD3, PCGF2, GPRASP1, SNTG1, NCOA3, SNRNP27, SCIN, NOP53, SF3B4, BCKDK,
CEP104, PTX3, LOC102724197, G6PC2, WIPF1, VWA8, ACBD7, HINFP, RFX2, TATDN1, SHROOM1, PODN, S100A2, PPP1R16B, GPR148, UGT1A9, MTMR11, BNIP2, ZNF554, VXN, NLRP2B, MRM1, BLOC1S2, OR2L2, PTPN2,
HDAC5, ABHD1, CATSPERQ, MYLIP, AKAP5, USP9Y, DNAJC11, MMP16, DLGAP2, ZSCAN1, CHRDL1, ERMAP, ARL8A, BTNL8, PRSS21, BTG3, KCNA1, CNDP1, TMEM243, NPTX1, ABHD12, WARS1, TMEM175, FBXO24, SLC25A25,
PHYH, GTF2F1, SPATA20, SPATC1L, MRPL37, ADGRA2, INTU, EBNA1BP2, CYS1, DNAH5, TOM1L1, DDX11, RPL26L1, DIPK1B, CHST8, CGREF1, CA14, AGR2, ESRRA, RNF207, DYDC2, CLCF1, DARS1, COL1A2, CSTA,
MARCHF10, SLC39A3, PAGR1, SLC32A1, THOC1, INTS10, SMARCA1, MYEF2, PSG9, TRIM41, RNASE2, METTL22, APBA3, ISG20, SRPK1, COL19A1, CYP51A1, ENG, EMC1, CALB1, ZNF239, H2BC4, NKAIN4, FRMD1, WDTC1,
FBXO39, FAM156A, IQCF3, MLYCD, GPC1, ZNF300, NUBP2, CD19, RPS11, MXD3, CRY1, MAST2, REEP2, TUBA3E, USP39, STARD3, TMEM233, DOK4, RYK, IFNA13, SMAD1, PBX2, SPCS1, MDM2, KHNYN,
CCDC85A, NLGN4Y, ERFE, LMO3, NDRG3, GRAP, NIPSNAP3A, PYY, SMC1B, P4HA2, MPHOSPH8, CRCP, ZNHIT1, RAB17, SLC29A2, TDG, SNX25, PRUNE2, PRR19, ADAM30, ANXA10, PAK4, KLHL41, DHX38, MARCOL,
TPX2, DDX24, USP24, GK2, YBX1, CENPC, RPL22L1, PDIA6, ELOVL1, MTHFD1, TRIM21, VPS28, GATM, LRWD1, TAPT1, SEPTIN11, ARF5, TMEM260, GPR82, HCAR3, NDUFAF2, PPP1R27, KCTD14, PTPRC, LMBR1L,
ZNF493, HYCC1, UTP23, NXPE4, HMGN2, AGPAT2, PID1, ZNF212, TMEM40, H4C15, ST8SIA6, MX2, ATP10A, MFSD11, ZNF711, ACOD1, CLCA1, EXOSC3, SPDEF, NQO2, MIER3, SPDL1, NEU3, TDP2, FABP2,
IGF2R, AHSA1, ZBTB33, SLC48A1, SETD1B, WDR24, MTCL2, UBE2L3, PPP1R12A, TAF1C, ABT1, NDUFAB1, ZNF84, PLEK, BRICD5, MYLK4, CSMD1, EXOSC4, NEIL1, PRRT1, SPTLC2, PPP2CB, ADCY5, EXTL2, SETD9,
RUMY1, PSMC2, HLA-E, UGT2B10, ACO1, MACROH2A2, PDHA1, DNPEP, B3GALT1, ATG2A, ENOSF1, MRPS24, FAM20C, CFDP1, ABCC11, FBRSL1, MYO3A, LILRB5, CST2, CNRIP1, TSPAN2, SLC2A4, PBX3, ASTN1, HDHD5,
UCK2, PARG, PARP10, SLC12A8, TBCEL, NAE1, FOSL2, DICER1, ZBTB7B, ZBTB4, RASL10A, SIGLEC12, CHST9, KAT6B, GFRA2, NOB1, CAPZA3, OTUD3, CADM3, PLEKHB2, CHURC1, PIGC, RUMY2, XAF1, DRD4,
TMEM234, POU4F1, FAM47E-STBD1, POLI, HSPA9, ARID1A, NOXO1, PITRM1, B4GALT7, ZMYM5, ZNF143, CACNG8, NLGN4X, PDGFRL, DCN, DCBLD2, SYNPO, DGAT2, PSMC1, NECTIN2, METTL17, GNGT2, MEF2B, PTPRN2, AQP3,
DIMT1, UBL5, SHOC2, CCBE1, EIF3K, GPT2, SCLT1, MC5R, POLR3K, GPHN, USP49, UTP14C, PLEK2, CTAGE1, ARMC8, ENC1, ARAP3, CENPM, WAS, SLC1A5, CXXC1, ATXN2, STAT4, NMUR2, BOLA3,
TENT5D, LYPD2, SLX1A, SLC1A7, TAGLN2, CTXN2, MAP3K12, TSPYL1, EEF1B2, KIF12, HERC4, CELSR3, ACAP2, CEP70, UQCRH, PRKRIP1, CIMAP1D, TIGD7, APTX, BTBD1, PSG5, SET, ACBD6, TMEM181, IL23A,
RRP12, H3C7, DENND11, RNF17, TMEM259, TBC1D13, LEP, SEC14L2, KRTAP1-1, ZNF358, TCHHL1, APIP, CDCA3, SLC25A28, RXYLT1, KRTAP11-1, DSPP, ZNF449, EFS, ERP29, HES4, NCR3, HSPA14, MXRA7, UBA5,
RGPD6, REG1B, RASA2, MANEAL, DBH, NEURL1B, FUS, ESPN, TMEM106B, ZNF57, TIMM23, DDX5, BCOR, TRAPPC3, SNX10, HPSE, EPB41L5, KLHL35, KRT6A, TNFRSF11A, STATH, ATP9B, CYB5R3, SEPHS1, TUBA3C,
PAQR9, ZNF684, FGF11, SMC1A, RBM17, SCIMP, MAPRE1, MPZL1, NXNL1, ZNG1E, PLEKHH2, MKRN2, ATL2, GAPDHS, CEACAM20, SCGB3A1, PIGP, LUC7L2, KAT2B, NT5C1A, TBC1D8B, PSMA4, GIMAP8, LZIC, CITED2,
ZNF250, MT1X, APOE, OLR1, RHOXF2, ITM2B, TNFRSF10A, DLL3, MAGEB18, DPY19L4, ZYX, OC90, MATCAP2, TIA1, IRAK1BP1, PDE7B, PLOD3, CFAP161, TERT, CRYGA, AMT, ZSCAN20, SUPT4H1, ZNF599, SRR,
LRRIQ1, MAGI1, ATF6, CSDC2, ZNF296, POGLUT3, ABHD10, TRPM6, CYYR1, GKAP1, PODXL2, CENPF, FBXW9, TMEM217, DUSP22, SPECC1L, SPOCD1, AKAP4, TK2, EOGT, SCN5A, COA7, CD2AP, CCP110, DISP3,
NSUN7, RBBP8, CBX2, ZNF701, RNF5, POLL, LILRA2, DUS1L, FOLR2, NPM1, PAXX, STC2, CDH13, PROZ, EVC, THAP4, TMEM196, EGFL7, MZB1, ZNF394, SLC26A9, LRRC19, CDK2, ITIH5, EXT1,
TBC1D32, PPP1R3A, RPS6KC1, MYL3, OPN1MW3, CSNK1A1, VAC14, BTN2A2, RIT2, PEX6, NEFL, SH2B3, CEBPB, MAN1A1, HOXB7, NAT10, TPSAB1, PLA2G4D, CST8, TSKU, MYL2, MOSPD1, ZNF784, KRTAP5-7, FPR3,
RNF166, EMILIN2, MS4A2, SLC23A3, GPC4, NFKBIE, PNMA1, MBNL2, TRIAP1, SLC41A1, INS, IL32, ZNF37A, SLC25A30, TSPO, ZNF217, KLHL42, EXD1, IZUMO1, SMIM18, EVPLL, SYVN1, ZBTB11, MFAP2, MAP3K15,
SSH2, GABRA3, PSG2, AQP5, COA1, CXCR4, CDKL1, PALS2, TLR10, TMEM215, PIM3, OCRL, TENM4, KLK8, ZNF536, LPGAT1, VAPA, CTNNB1, AUNIP, TRMT61B, PTBP3, TCF7, FGF1, NUMA1, RRM2,
SATL1, CCNI2, AQP8, TFIP11, ARHGEF25, SEM1, ID3, TBK1, HOXC8, CHRNA10, PWWP2A, ELAC1, GNAZ, ANO6, TYRO3, SUSD3, RGS10, ORC5, LRPAP1, UPK1A, HOXC9, AMDHD1, ZNF225, SDHA, TSG101,
SOX9, SLC50A1, TRIM69, TTC38, MPLKIP, ETV1, CACNA1A, KCNK6, OXGR1, MROH1, MAX, MED11, PHF14, TPPP2, EEFSEC, CACYBP, USP53, AS3MT, TGM6, PTPN3, PFKP, UGT8, ARRDC2, GASK1B, PLEKHA8,
HRH4, SPAG7, HBD, HCCS, MEIS1, ACSL6, RPGRIP1, GAS2L3, ADGRL4, SERINC1, TMEM203, TRIM65, GGA3, SUDS3, CERKL, WDR33, SERPINA1, CFAP53, CNBP, B3GNT9, AARS2, ERRFI1, E2F7, MRS2, GAB3,
PIK3R6, DNAH12, MMP11, MMRN1, MED26, AMER2, ZNF12, YTHDC2, CACNA1B, GPR88, PADI6, SCYL1, ARHGEF38, LYPLAL1, PITPNA, ARL6IP1, MYLK, CCL17, SLC35G2, GTF2H4, COIL, ZKSCAN5, LGALS3, PHOSPHO2, DGCR2,
NR2E1, GLT1D1, HSPA12A, KRTAP19-2, NKRF, APOC4, CAPZA2, ZFP2, RNF14, FICD, TCP11L2, CSMD3, ZNF674, ZNF688, THEMIS, GREM2, RNF141, SACS, HSPA4L, ATP1A3, ADIPOR1, TBC1D9, GMPR, CBFA2T2, DERL3,
FARP1, S1PR3, PRAF2, NAPSA, BCDIN3D, ZNF641, CYRIA, NSG2, PLK4, PER2, AGMAT, ZCCHC24, MOGS, MBNL1, SAMD9, SLC29A3, LENG9, ECHS1, MUC22, MICAL1, ADGRG7, GCHFR, SH2D3A, IRX2, CTSZ,
ZNF703, SDK1, SAA2, GRM4, CDC42BPB, NCF1, P2RX3, DNAJB1, CCDC78, CDC16, NR4A2, BAZ1A, POU6F1, PHYKPL, NRSN1, CREG2, SPACA9, OR6X1, IL6R, SETD6, GOLM1, PLEKHG3, PPP2R2A, YAF2, RAPH1,
TM2D3, AMBP, KCNMB4, KCNK17, BRINP1, ZCCHC14, BRINP3, KLB, CCZ1B, PSG11, CCDC107, FOXN1, CTTN, MRPS35, ANGPTL4, TMEM150A, PCM1, EGR3, UGT1A10, DNAJC22, AVPI1, OR51B5, TREML4, CREM, NCF2,
NKIRAS2, NECAB1, DNAH11, APOA1, ANKRD28, COA5, LECT2, AUH, CCDC38, GAREM1, TNFAIP3, RECK, DCXR, SRRM1, EEF1A1, NOC4L, ZMPSTE24, SIN3A, SKAP2, PRIMPOL, ALDH3A2, SLC7A14, PCDHB14, TMEM52B, GPN2,
TRAPPC1, KIF19, ACSBG2, NUP62, RPF1, CALR3, SCD, STK31, TRIP13, PTGFR, PPP1R21, ADRB2, RNF39, EP400, ABCD1, DCAF1, RFPL2, PPP1R7, NCOA5, DMTN, GHRHR, TXNDC12, SH3PXD2B, MSI2, PILRB,
NLRP5, DCAF15, NUAK1, DCAF4L1, FEM1C, NRGN, PDIA3, KCNQ4, GALNT14, THBS2, BICRAL, SFXN2, PAX2, S100A8, CRAMP1, ZNF774, TTC17, PIGY, CPB1, HOMER3, CHRNA2, NSUN4, BEST1, GPR22, GTF3C2,
RPL36, CDK6, NCOA7, GDF7, ZNF568, MS4A8, DUS3L, PCYT2, ZNF256, GNL1, MXD1, SYNGAP1, FIGLA, UFM1, MELK, CNOT11, NR1D1, FUT6, CATSPERG, DYRK1A, CAPN8, ALDH6A1, PP2D1, LATS2, CACNG7,
STT3B, TFCP2L1, SNAI2, ARL13B, ENPP4, CXCL14, GGA1, SCN9A, TRIM61, ERO1A, SIDT2, FAM114A1, FAM209A, WDR7, RPS6KB1, SIRT5, CD79A, TRIM38, GPR20, SMPD2, ZNF730, SH2D6, SRRM2, NYNRIN, RFPL1,
ACER2, VPS29, MSI1, ANTKMT, MT1M, USP11, MDN1, NLN, ACTN2, TOR2A, SEC24A, STX2, FEM1B, RMDN3, ANKRD10, HECW1, PKLR, KY, ANKRD44, TMEM201, KLHDC3, OOSP2, FANCL, WFDC5, OR2C1,
EPHX2, CMTM1, AK5, PCDHB12, SMARCC1, ATP23, LRRC39, SMIM11, SLC10A6, MTMR6, CHIC1, ATP6V1F, THBD, CLEC6A, HOXD8, IRF6, DDX27, HTR1D, DIO2, ABCA5, SHCBP1, COL6A5, PROCA1, CFAP20, CARD10,
TECR, JDP2, KCNE3, MAN2C1, OGN, SAMD9L, ZNF559, ZBTB44, TFF1, ZNF282, DYNC1LI1, SEMA3A, ARHGEF37, CNFN, CCDC110, MVK, CYP4A22, ZNRF2, FBN1, CALML4, TOMM34, CPA5, RASIP1, NEDD4, SPEM2,
FGFBP3, VSIG4, ADRA1D, RPL3L, NHERF1, IL1A, CLEC17A, NAGS, BANK1, POTEF, AKAP13, NDUFAF1, INTS2, HBA1, ATP5MC2, CST1, ZP3, ITGB8, ODAPH, PHLDA3, HTR2A, B9D2, ATG16L1, NEO1, ZNF462,
LMNTD1, APOD, PNRC2, SORD, LYPD3, ZNF223, TSEN15, CSNK1E, CLDN11, MPHOSPH10, BATF2, DNAJA2, RND1, ANP32B, SH3BGRL2, TNS4, GSTM4, TMPRSS11F, KCNIP2, C2CD2, KLHDC8B, ADGRA1, WDR12, MOSPD2, PDCD5,
ACIN1, DBR1, ADAMTS7, NR1I2, PLAG1, OR4K1, HMGB1, BLVRA, KITLG, ZC2HC1C, PPM1M, FSIP2, ANKRD1, NAA30, SHISA9, DDX6, TECPR2, SPANXA1, IDUA, POLR1A, DENND5B, FKBP11, FLT1, MRPL36, PLK2,
PUM2, RLIM, PRDM8, BPIFB3, KCNK18, TTLL7, PLAUR, KREMEN2, TFB2M, ROCK1, ANXA11, EDNRB, GGACT, KIAA1549, DPH7, NKX2-3, OR5T2, EXOSC10, MORN5, NAV3, VPS50, ZNF350, TTC9, HBQ1, RND3,
PCID2, S100A12, MTAP, WRN, SYT13, NMNAT3, SCARB2, SH3GL3, ATP13A2, PACSIN3, GP5, PELP1, ATP4B, GPS2, SYT17, TMEM158, MGAT4C, AWAT1, EFNB2, DPP9, CCDC22, EPS8L2, SAXO2, CD209, GCH1,
RBMXL3, CAMSAP1, OPA3, PPP2R3B, DRC9, NGEF, RPS23, RAB27B, MLXIP, GBP7, WDR89, PICK1, EBF4, HRAS, KLHL28, VCAN, RARRES2, SAMD12, COLGALT2, AEBP1, PPFIBP1, ZNF557, IFT172, GNL3L, LAMTOR5,
RBM4, SPTLC1, TRIP12, CABP2, CD74, FPR2, LZTFL1, SDF4, SLC35D1, URM1, SMCHD1, ZNF311, FBLN7, BMERB1, BLMH, GAS2, ZC3H15, CSRNP1, CDC26, H2AC12, CD80, KRTAP6-3, KRTAP4-3, CGRRF1, SGSM3,
ODAD1, REEP6, CLDN4, SVIL, SMIM3, CYP2A7, CDK20, ZNF280B, NDUFA13, BOD1L2, CFAP97, PI3, LY96, LPAR5, ALG5, CT83, SYT14, SLC6A14, EEF1AKMT4, CNPPD1, POGK, UFD1, BCAM, KMT2C, TPO,
ACOT7, SIX2, FAH, CYB5R5, ZNF609, GAA, DNLZ, MAGEA1, NOX4, REPS2, REST, CIMAP1C, PIAS4, STPG1, ADORA2B, LMTK1, RNASE4, PCNP, AURKAIP1, SGCZ, HMCES, EIF3B, ADAM2, SERBP1, LACC1,
GLIPR1L1, PIP4K2B, CUTC, POPDC1, HMGCR, RYR3, DES, TMSB15C, COX5A, DNAH17, ZNF556, SREK1IP1, GCSH, CDH19, MTRF1, FCER1G, PCDH8, CADPS2, MAT2A, TMEM270, TAS2R1, OTX1, MAP7D3, SLC8A2, ARSG,
TENT4A, RET, RALGPS2, ZBTB16, CHRNA4, GIGYF1, CDH8, EIF5, NPY, TNFRSF18, SLC22A15, PFDN1, SLC22A8, IRF7, SLC30A10, DNASE1L3, FBXL4, EIF6, LGALS9, TGM2, ZNF804B, RNF19A, YWHAE, VPS37C, CD300LF,
TMED3, RBM23, GMEB1, KDM4B, TOR4A, LGI4, RPL11, SEC63, MIEN1, SSR4, SGO2, WDR37, CALCB, FARS2, SPON2, RER1, PHETA1, NR0B2, TEKT4, SNX27, MUSTN1, IGBP1, LAP3, RXFP3, DHRS4,
PGA3, DPPA3, SLAMF7, COPS7A, SFTPA1, NANOS2, SLCO1C1, LIFR, IL21R, TGFBR3L, PLPPR5, COBL, GPT, AMPD1, EPC2, NT5C, MTURN, SLC7A11, ADAP2, SMIM44, UBR5, SFXN1, GPX3, KRT34, DOCK11,
PEX12, SAMHD1, ZFAND2B, ARL5A, AQP7, CDY1, USP1, SCRT1, ATP12A, EVI2A, AGO2, ACSL1, RASA3, LRRC4C, MMP26, TTLL3, ZSCAN25, SHARPIN, PHF10, WIPF2, HMGCL, IQCN, IGFALS, CLEC3B, ST6GALNAC2,
PERM1, NTHL1, ZNF572, OAZ1, SOD3, MYH13, HYAL3, LSM3, PHIP, SERAC1, DPPA4, PRDM14, HIRIP3, UNC119, GNA15, PSMD13, ZSCAN23, CNOT9, TAF1B, GOLGA8B, STAP2, SRCAP, HBA2, GPR26, CBX4,
CNKSR2, ATAD3A, ANKRD24, GNG12, LGI2, ATP2A2, RHBDF2, CLIC5, CYBB, GDNF, KRTAP10-12, ZNF317, ATP6V0D2, VAPB, SCML1, SVOP, ORMDL2, MYCT1, ARID1B, ROBO1, QTGAL, PITPNC1, EMILIN1, TWF2, MGAT5B,
GSTO2, DAO, DUSP16, SON, MRPL34, FHIT, CIB4, RBM15, MANBA, KIF23, TMEM115, OLFML2A, RGL3, VSTM4, TASOR2, BRPF3, FLRT3, APOLD1, IQGAP2, PKNOX2, SYNDIG1, SPMIP9, PUS1, LIMA1, WDR6,
SUFU, RINT1, RASEF, TDRD7, LRRC8D, CHMP2B, SLC49A3, PARP11, LEPROT, PRDX3, TVP23B, INO80D, RNPS1, TAOK2, CCL26, TP53I3, SIN3B, CFAP300, CCNT2, GYG2, MEF2D, POU4F2, PLBD2, KATNAL1, CFAP74,
RNFT2, RFX1, TGFB3, DUSP10, HOXD10, SQOR, KAT6A, PRSS23, NECTIN1, OSBPL2, RSBN1, CLDND1, TSC1, KCNN1, STK26, ZSWIM1, NADK2, NIT2, KLF3, FAAP20, TMBIM6, PIWIL2, CFAP221, ICAM5, USP32,
EXTL1, TSPAN12, IKZF1, RPL28, ZNF335, ADH1A, MUS81, TOP2B, RPL8, KPTN, JHY, MCEE, CBLN2, SEC61B, SEC14L3, ENOX2, BCL6B, TSSK4, ITPR3, SPOPL, PTPRK, GSK3A, TAF5L, SMARCAL1, DMWD,
NAP1L2, AGBL5, MLLT11, MOCS3, SHE, ITGBL1, ZNF169, NME2, TIMM29, CCNE1, RAB3C, OR4F6, PER1, STXBP5, MBD1, CORO7-PAM16, PARP1, POLR1B, ECE1, TMEM164, TRIM25, UGT2B7, PFDN5, PDE6A, OXA1L,
VBP1, TNFSF14, ACSL5, HAUS2, KCNF1, POM121C, USP51, CLVS2, A1BG, TSPAN9, TECTB, SAP130, TRPV6, MAPK8IP3, PPTC7, IFT38, RGPD2, COL4A2, SLC25A34, MAP3K10, TMEM81, KCNMB3, RNF7, CHURC1-FNTB, UPP2,
TBXAS1, ZNF836, AGPAT4, FGL1, NACA, IL2RB, TMC8, GAPVD1, EIF3C, SCAF4, TTLL1, ENPP6, SOX13, INO80, TGFA, UTP25, SYNGR2, ARHGAP6, SULT1E1, MTMR1, SUCLA2, EDF1, MCRS1, DNAAF4, PPP6R1,
TTI2, NAPB, RNF125, DHRS11, BIRC2, TNP1, CCN5, SNRPN, SLC40A1, RINL, DENND2A, ATAD2, CTDSPL, HGFAC, UBE2D2, CYP4F22, LVRN, ADM, PALLD, FBXO40, NPPA, SLC25A2, WDFY3, TP53BP1, IQCF2,
NADK, HEYL, ATXN1, UGDH, ACTR10, NEURL4, ATP6V1E2, RXFP4, PTGR3, TMED1, AGTPBP1, LDHC, C5AR1, NEBL, TMPRSS11A, OPN1SW, GANAB, KDM1A, WFDC9, GOLPH3, RBM46, TARDBP, HOXA9, MMAA, HOOK2,
TRRAP, GPR156, FHL2, PFDN2, ACHE, CENPQ, BTN2A1, PRKAB1, FFAR3, SPATA31F1, ALOX12, ARL5B, CPA2, MSANTD4, A2ML1, MIXL1, MMUT, TRIM7, BOD1L1, GPATCH8, DYNLT4, EIF5B, RPL37A, MED23, KCNV2,
EDN3, VDAC3, CAPN3, AP3M2, SLC6A3, NOP58, GRWD1, TMEM68, ZNF444, COL15A1, BTG1, GADD45A, SHBG, CHIT1, TMEM119, DIRAS1, TAC3, KCNJ4, TSR2, ARL13A, TNNC1, TRAPPC11, SMU1, SPRED3, OSTM1,
ZNF618, ZDHHC3, ST13, TSGA10IP, SACK1E, PCDHGA7, DPY19L3, TREM2, SACK1H, MAP1B, PCDH11Y, CYP1A1, DDX54, RIN1, HERPUD2, INHA, WSCD1, TIMM13, WNK3, SNRNP70, GUCY1B1, COPG2, CUEDC1, PLA2G15, LILRB1,
SLC2A9, TMC5, SST, DYNC2I1, CCNA2, QPRT, LTA, DDAH2, KCNMB1, NDUFB5, CD34, EIF3M, LAIR1, NR2C1, ANKRD34B, HSFX1, ALOX5, ANHX, DPP4, SLC30A6, ADAMTSL2, SLC16A11, TRAF5, NOTCH1, FIGN,
SUCO, MARCO, KIF2A, INKA2, ISLR2, AP3M1, CTRB1, DOCK7, THPO, DIS3, QPCTL, RTN1, ADHFE1, SHISAL1, DEFB119, ALG11, ALLC, USP6, E2F3, ADGRB2, BAZ2B, BPNT2, TAS2R50, RDH5, HSF1,
DHX40, IRF8, TBATA, CFL2, SERPINC1, COL4A5, HSPB2, EIF2B3, SERHL2, ZNF488, DOP1B, BTN3A1, KLF2, TNMD, COX7B2, MCCC2, HOXC6, HPSE2, HMOX2, FITM2, KATNA1, TTC23L, ADGRG6, JAM3, LAMB3,
MESP1, ADD1, DSCAM, TAX1BP3, UBA6, TBL2, DDHD1, NSMCE4A, PPP1R17, PIKFYVE, MGAM, PSD3, VTA1, CLNK, HMGN4, IMPA2, NPC1L1, RABEP2, UBAP2L, TRIB3, CBY1, TUFM, IGDCC3, EPPIN-WFDC6, MAGED1,
PDE10A, ZNF148, SLC38A10, VOPP1, SIK3, NFKBIA, APBB1IP, SYT15, TMC4, DDHD2, INSYN2A, ZNF596, PPP2R5E, NOX1, ASAP3, PPP1CA, OVOL1, RTCB, DNAJB5, WNT10A, PHKG2, CHPF, MTMR14, CAV3, MTF2,
STEAP1B, PRKAG1, EPHX3, TSPYL2, UPB1, NEUROG3, DSC3, MEST, RGS17, NRSN2, TRIM47, KAT8, GPR139, KIF5B, EXOSC1, CHCHD3, BCO1, TBX10, LGR4, CD7, HBEGF, ELAC2, TUBB8, RABEP1, SHOC1,
UBE2B, HOXA5, ACSL3, RARB, PCDHB16, WASHC2C, CDH2, MAPK8, SLC22A13, COQ8A, APP, LILRA6, TP53TG5, DBI, CEBPA, BSG, SNRPE, CLCC1, SYTL4, ABHD11, FBXL13, NUP93, OTULIN, PPIL6, USP45,
SLC44A5, SH2D3C, ALS2CL, USF1, UBE2D3, S100Z, TPR, TMEM143, SAMD7, DBF4B, PADI3, SERINC4, TNRC18, GLMP, NDUFB9, RNF181, IFT70A, ABI3BP, NDUFA9, YIPF7, CEP55, ZNF706, IKZF3, MCFD2, S100A11,
MGST3, FOXQ1, ZNF362, CLEC18B, PXT1, ESX1, SMTN, OSER1, CZIB, CTCF, PLXNA4, GHRL, OR52D1, PPA1, LRRC43, ANKRD7, R3HCC1, NPIPB3, GPX8, NUDT3, ACOX2, DGAT1, GUCD1, METTL9, ZMYM2,
AADACL3, ERG, MICU1, ICAM2, CCDC18, PTPRM, CCNB1IP1, RPTOR, FBXO42, SLC43A3, SLC28A3, ZC3H12C, PGK2, TCP11X2, MEGF10, TNFSF11, CEP295NL, ASPDH, PLS3, CTRB2, B3GALT2, UQCR11, AQP12A, SHLD3, RUNX1T1,
RASGRP3, TACR2, C8G, APOL6, DCAF8L1, LNPK, YWHAQ, PARD6A, ZNF547, CAPN10, STIMATE, OR9K2, C1RL, CLTRN, ASB2, MARCHF3, IMPDH2, ZNF410, KRT18, MRPL9, RRP1B, TAFA4, ATOSB, CMPK1, XRCC2

Gene set: WHOLE BODY
